Organism: Homo sapiens
Source: Enrichr library TargetScan microRNA 2017
Set type: predicted targets of a microRNA
Resource: http://www.targetscan.org/

Genes (1481):
A1CF AADAT AAK1 AASDHPPT ABCB5 ABCE1 ABI2 ABITRAM ABLIM3 ACBD5 ACER3 ACP1 ACSL3 ACSM2A ACSS2 ACVR1C ACVR2A ACVR2B ADAM19 ADAM22 ADAMDEC1 ADAMTS5 ADAP2 ADD2 ADRA1D
AEBP2 AFDN AFF1 AFF2 AFF4 AGFG1 AGFG2 AGMAT AHCYL2 AK4 AK5 AKAP13 AKAP19 ALDH18A1 ALDH1A1 ALDH1A2 ALDH3B1 ALKBH4 ALOX15B ALPG AMACR ANGPT2 ANGPTL1 ANK3 ANKDD1A
ANKFY1 ANKRD1 ANKRD13C ANKRD49 ANP32A ANP32E ANTXR1 ANTXR2 AP1G1 AP1S1 AP2B1 AP3M2 AP3S2 AP4E1 APLN APOD APOOL AQP11 AQP4 ARF3 ARF4 ARF6 ARFGEF1 ARFGEF2 ARHGAP24
ARHGAP25 ARHGAP29 ARHGAP32 ARHGAP36 ARHGAP6 ARHGEF38 ARID5B ARIH1 ARK2N ARL11 ARL5B ARNT2 ARPIN-AP3S2 ARPP21 ARSJ ASAH1 ASB14 ASB7 ASCL2 ASGR2 ATE1 ATF5 ATF7 ATG13 ATG2B
ATG3 ATG5 ATG7 ATM ATP1A2 ATP1B2 ATP2A2 ATP2B4 ATP6V1C2 B3GALNT1 B3GNT2 B4GALNT1 BAAT BACE1 BAGE2 BAGE3 BATF2 BBS4 BCAM BCAS1 BCL2L11 BCL2L2-PABPN1 BCL3 BCLAF1 BDH1
BDKRB2 BDNF BEAN1 BEND2 BEST1 BET1L BIVM BLID BLTP3B BMERB1 BMI1 BMP7 BMP8A BMS1 BOLL BPNT2 BRAP BRCC3 BRD10 BRIP1 BRME1 BRWD3 BSPRY BTBD18 BTG1
BTN1A1 BTN3A2 BTN3A3 BTRC BZW1 C10orf105 C10orf53 C10orf67 C11orf16 C11orf52 C11orf87 C17orf107 C17orf75 C18orf54 C18orf63 C1orf116 C1orf21 C1orf226 C1orf50 C1QTNF6 C20orf203 C21orf91 C22orf23 C5orf63 C6
C8orf44 C8orf74 CA8 CABCOCO1 CACNA1B CACNA1E CACNG8 CALCRL CALU CAMK2G CAMK4 CAMKK2 CANX CAPN13 CAPRIN1 CASP7 CASQ1 CASR CBR4 CCAR2 CCDC107 CCDC122 CCDC170 CCDC40 CCDC6
CCDC68 CCDC78 CCDC82 CCDC85C CCDC89 CCL22 CCN4 CCNG1 CCSAP CCSER1 CD101 CD1C CD1E CD276 CD300LG CD47 CD74 CDC14A CDC27 CDC6 CDC73 CDCA5 CDH11 CDH26 CDH6
CDK14 CDK19 CDK2 CDKL4 CDR2L CDY1 CDY1B CEACAM5 CEBPD CEBPG CELF1 CELF2 CELF3 CELF5 CEP15 CEP19 CEP41 CEP85L CERS6 CES5A CETN1 CFAP20 CFAP263 CFAP300 CFAP410
CFAP44 CHAC1 CHAD CHD6 CHIC1 CHORDC1 CHRFAM7A CHRNA3 CHST15 CIAPIN1 CIBAR2 CISD2 CLCN5 CLCN7 CLDN1 CLDN10 CLEC1A CLEC2D CLIP3 CLPB CLSPN CLVS1 CMTM3 CNR1 COL18A1
COL19A1 COL3A1 COL6A5 COMMD3-BMI1 COMMD9 COPS2 COX15 CPEB2 CPEB3 CPLX3 CPNE3 CPPED1 CPSF2 CPSF6 CRAMP1 CREG1 CRLS1 CRNKL1 CRPPA CSF1 CSNK1A1L CTC1 CTDSPL2 CTPS2 CTTN
CTXN2 CUBN CWC22 CXCR2 CXCR5 CXorf66 CYB561 CYB561A3 CYB5D1 CYBRD1 CYCSP5 CYP2B6 CYP2C8 CYP2S1 CYP2U1 CYP4Z1 CYYR1 DAPP1 DBNDD1 DBT DCAF11 DCAF5 DCC DCLRE1C DCTN5
DCUN1D1 DCUN1D5 DCX DDHD1 DDN DDX24 DDX3X DDX3Y DENND2B DERL1 DGKB DHRS1 DHX33 DHX40 DIO2 DIP2B DIXDC1 DKK2 DLGAP1 DLX4 DMP1 DNAJA2 DNAJB2 DOK5 DOK6
DPH6 DPY19L4 DPYD DRG2 DSCR4 DSP DTD2 DTHD1 DTNA DTWD2 DUSP18 DUSP4 DUXA DVL3 DYNC1I2 E2F4 EARS2 ECT2L EDEM3 EDNRA EEF2K EEIG2 EFCAB14 EFEMP1 EFHC2
EFNA5 EFR3A EFR3B EHBP1L1 EID2B EIF2B3 EIF2S1 EIF4A3 EIF4E1B EIF4EBP2 ELMOD1 ELOC EML6 ENAH ENDOU ENO2 ENPP7 ENTPD1 ENTPD3 ENY2 EPB41L3 EPB41L4A EPG5 EPHA4 ERAP1
ERC1 ERCC6L ERI2 ERICH3 ERO1A ERRFI1 ERV3-1 ESM1 ESRP2 ETFDH ETV5 EXOC5 EXPH5 EYS F8 FADS2 FAM117B FAM131B FAM177A1 FAM53B FAM81A FASTKD2 FAT3 FAXC FBXL17
FBXL2 FBXL20 FBXL22 FBXL7 FBXO22 FBXO46 FCF1 FCGR2B FCRL6 FEM1C FEZF1 FGD4 FGF14 FGF2 FGFR1 FHDC1 FKBP11 FKBP7 FLT3 FLVCR1 FLYWCH2 FMNL2 FMO2 FMOD FNDC3A
FNIP1 FNIP2 FNTA FOXI2 FOXJ2 FOXN3 FOXP2 FOXRED1 FOXRED2 FRA10AC1 FREM2 FRK FRMD4A FTO FUNDC1 FUT8 FUT9 FYRD1 FZD3 FZD4 GAB2 GABRB3 GABRE GAGE1 GALNT16
GALNT4 GAN GAPT GAS2L2 GAS7 GASK1A GATAD1 GATAD2B GATC GCOM1 GDF11 GDNF GDPD1 GEMIN5 GET3 GFPT1 GFRA1 GGPS1 GIGYF2 GK5 GLI3 GMFB GMIP GNA13 GNB4
GNL3L GNPDA1 GNRHR GOLGA7 GOLGA7B GOLT1B GORASP1 GP6 GPAT4 GPATCH8 GPC1 GPC6 GPER1 GPN1 GPR17 GPR173 GPR26 GPR55 GPR65 GPRC5B GPRIN3 GRB10 GREB1 GREM1 GRID1
GRIN2A GRK1 GRM6 GSR GSTCD GSTM4 GTF2H5 GULP1 GYS2 H2AJ H4C6 H6PD HACE1 HAGH HBEGF HBS1L HDAC9 HDX HEATR1 HECW1 HECW2 HEG1 HELZ HELZ2 HES2
HIC2 HIF1AN HIPK1 HLA-DPB1 HLA-DQB2 HMG20A HMGCS2 HNRNPA3 HNRNPUL1 HPCAL4 HPS5 HS3ST2 HSD17B14 HTR5A HTR7 HVCN1 HYCC1 HYCC2 HYOU1 IAPP IDS IFIT5 IFT80 IGF2BP1 IGF2BP3
IGFBP5 IKZF1 IKZF2 IL11 IL16 IL17RA IL17RD IL18BP IL1A IL1RAP IL1RN IL20 IL20RA ILDR1 ILF3 ILRUN INHBC INPP5F IP6K2 IPO8 IPO9 IQCJ IQSEC1 IQSEC2 IRF2BP2
IRF5 IRF6 IRGQ ITFG2 ITIH6 ITM2B ITPKC ITSN2 IYD JADE1 JADE3 JARID2 JAZF1 JCAD JMY JPH4 KATNAL1 KBTBD11 KCMF1 KCND2 KCNH1 KCNJ10 KCNJ15 KCNK7 KCNN3
KCNQ3 KCNRG KCNV1 KCTD15 KDM5A KDM8 KDSR KGD4 KIAA0408 KIAA1143 KIAA1328 KIAA1549 KIDINS220 KIF18A KIF1B KIF20B KIF24 KIF26A KIF3A KIF5B KIF5C KIF6 KIRREL1 KITLG KLF1
KLF12 KLF13 KLF9 KLHL23 KLHL24 KLHL29 KLHL42 KLHL6 KLHL9 KLK7 KNOP1 KNTC1 KRT40 KRT6B KRT81 KRTAP4-12 LAMC2 LAT2 LCLAT1 LCOR LCORL LCP1 LCP2 LDLRAD4 LDOC1
LEKR1 LEMD3 LGI3 LHFPL2 LIF LILRA6 LIMCH1 LIMS1 LIN28B LINC01565 LINC02693 LINC02872 LINC02914 LINC02915 LIPG LMBR1 LMO3 LMO4 LMOD1 LMX1B LNPK LOX LPIN2 LRIT2 LRP1B
LRP2BP LRP4 LRRC27 LRRC58 LRRC7 LRRC75A LRRIQ3 LRRTM3 LSM14B LSM2 LSM5 LSS LTB4R LUZP1 LYPD5 LZTS3 MAL2 MALT1 MAML3 MAP1B MAP3K7CL MAP4 MAP9 MAPK10 MAPK14
MAPK1IP1L MAPK6 MARCHF5 MAST4 MBD1 MBD2 MBNL1 MBNL3 MBP MBTPS2 MCCC2 MCF2L MCM10 MCMDC2 MCTP2 MDGA2 MED12L MED20 MEF2A MEF2C MEGF9 MESP1 METTL16 METTL4 METTL8
MGAT4A MGST2 MICAL3 MICOS10 MID1 MIMS1 MIPOL1 MLH3 MLLT1 MMP8 MOB1B MOB3B MOB4 MPIG6B MPV17 MR1 MRAS MRPS16 MRPS27 MRRF MRTFB MS4A2 MSR1 MTAP MTCL3
MTF2 MTG2 MTHFD2L MTHFR MTR MTRF1L MTRR MTSS2 MTX3 MYLK3 MYO16 MYO1C MYO5B MYOCD MYORG MYPN MYRIP N4BP3 NAA30 NAALADL2 NAGA NALF2 NAMPT NANOS1 NANP
NAP1L3 NAPEPLD NCAPG2 NCMAP NDFIP1 NDST3 NDUFA11 NEBL NEGR1 NEUROG3 NFASC NFATC2IP NFATC4 NFIA NFIB NHLH2 NHLRC2 NHSL1 NIPBL NKD1 NKD2 NKTR NLGN4X NLGN4Y NLN
NMUR1 NMUR2 NOP10 NOS3 NOTCH2NLA NOTCH4 NOX4 NPAP1 NPTXR NRARP NSD1 NSD2 NSG2 NSL1 NT5DC1 NTAQ1 NTPCR NTRK2 NUDCD3 NUDT21 NUFIP2 NUGGC NUP88 NWD2 NXPE3
OCSTAMP OGDH OGN OLFM3 ONECUT2 OPN4 OPN5 OR51E2 OR9Q1 ORC4 OSBPL2 OSBPL6 OTOR OTULIN P2RX7 P2RY13 P2RY2 PABIR3 PABPN1 PADI3 PAFAH1B2 PAFAH2 PAG1 PAH PAIP2
PALM2AKAP2 PANK3 PAPPA PAQR8 PARM1 PARVA PAX3 PBX2 PCDHB6 PCDHB7 PCDHB9 PCLO PCYOX1 PDCD6IP PDE11A PDE1C PDE5A PDE7B PDIA3 PDIK1L PDK3 PDLIM3 PDLIM5 PDPR PDS5B
PDYN PDZK1IP1 PEAK1 PEAR1 PEF1 PFKFB2 PFKFB4 PFN1 PGAP1 PGLYRP4 PGR PHACTR2 PIAS3 PICALM PIF1 PIGK PIGM PIK3CD PIKFYVE PIN4 PIPOX PITPNB PITPNM3 PKD2 PKHD1
PLA2G2D PLAG1 PLCH1 PLCXD1 PLEKHA1 PLEKHA5 PLEKHG4B PLXNA2 PLXNA4 PML PMPCB PNPT1 POC1B-GALNT4 POLH POLR2D POLR3K POTEM POU2F1 POU6F2 PPARGC1B PPIE PPIF PPM1E PPM1L PPP1CC
PPP1R13B PPP1R15B PPP1R16B PPP1R3A PPP1R8 PPP1R9B PPTC7 PRAF2 PREX1 PRICKLE2 PRIMA1 PRKAA1 PRKAG1 PRKCI PRKD3 PRLR PRMT6 PROSER1 PROSER2 PROSER3 PRPF38A PRRG1 PRRX1 PRSS23 PRUNE1
PSMA5 PSMD7 PSME3IP1 PSMF1 PTCD3 PTCHD4 PTGDR PTGER4 PTP4A1 PTPN14 PTPRB PTPRE PTPRH PTPRO PTPRT PTTG1IP PURA QKI QTMAN RAB11FIP1 RAB23 RAB27A RAB27B RAB36 RAB3IP
RAB4B RAB6B RAB9B RABGGTB RAD51B RAD51D RAI14 RALGAPB RALGPS1 RANBP10 RAP1GAP2 RAP1GDS1 RAPGEF5 RAPGEFL1 RAPH1 RASD1 RASD2 RASGEF1B RASGRP1 RASSF10 RASSF2 RBAK RBL1 RBM41 RBM48
RBMS2 RBMX2 RC3H1 RCOR3 REEP1 REEP5 RER1 RETREG1 RETSAT RFNG RFTN2 RFX3 RFX5 RGL1 RGL3 RGS11 RGSL1 RHOBTB1 RIMS3 RIPPLY3 RLIM RNASE13 RND3 RNF111 RNF113A
RNF169 RNF185 RNF19A RNF39 RNGTT ROPN1 ROPN1B RPAP3 RPGRIP1L RPP14 RPP30 RPS23 RPS6KA3 RPS6KA6 RPTN RREB1 RRP1B RTL10 RTL3 RTL5 RTL9 RUNX2 SAA2 SALL3 SAMD4B
SAP30L SARM1 SCAF11 SCAI SCAMP1 SCARA3 SCMH1 SCML1 SCML2 SCN2A SCN3A SCN3B SCN4B SCRN1 SCRT1 SENP3 SEPTIN6 SEPTIN8 SERINC1 SERINC3 SERPINB5 SERTAD2 SETD1B SFRP1 SFT2D1
SFTPA1 SFTPA2 SGCD SGPP1 SGTB SH3BP4 SH3GLB1 SH3PXD2A SH3TC2 SHANK2 SHISA6 SHISA7 SHISA9 SHISAL1 SHROOM2 SHROOM4 SIGLEC5 SIGLEC6 SIGLECL1 SIKE1 SIRPA SLAIN2 SLC14A1 SLC14A2 SLC15A2
SLC15A3 SLC15A4 SLC17A8 SLC19A3 SLC1A7 SLC22A14 SLC22A15 SLC23A1 SLC24A2 SLC25A2 SLC25A25 SLC25A26 SLC25A36 SLC2A2 SLC30A10 SLC30A8 SLC35F3 SLC36A1 SLC37A2 SLC38A1 SLC38A7 SLC39A8 SLC47A1 SLC4A4 SLC4A7
SLC52A3 SLC5A7 SLC6A17 SLC7A2 SLC8A2 SLC9A5 SLC9A8 SLC9B2 SMAD9 SMC1A SMCO1 SMG1 SMOC1 SMPX SMURF1 SNAP29 SNAP91 SNCAIP SNRK SNRPF SNTB2 SNTN SNW1 SNX10 SNX13
SNX18 SNX20 SNX27 SNX30 SNX32 SOCS4 SOD3 SORL1 SOST SOSTDC1 SOX11 SPART SPATA13 SPATA31D4 SPCS3 SPIDR SPIN1 SPOCK1 SPOCK3 SPRYD7 SPTBN1 SPTLC1 SPTLC2 SRCIN1 SREK1
SREK1IP1 SRPK1 SRPX SRSF4 SRSF6 SSBP4 SSH2 SSRP1 ST3GAL1 ST6GALNAC3 ST8SIA1 ST8SIA3 STAG2 STAM STAT2 STBD1 STK38 STK38L STK4 STMP1 STN1 STRBP STS STX11 STX17
STXBP5 STYX SUB1 SUN3 SVOP SWAP70 SYBU SYNC SYNPO2L SYT11 SYT2 TACC1 TADA1 TADA3 TAF5L TANC2 TANGO6 TAP1 TARDBP TBC1D1 TBC1D10B TBC1D15 TBC1D20 TBC1D24 TBC1D30
TBC1D8B TBL1XR1 TBL3 TBPL1 TBX18 TC2N TCAIM TCEAL6 TCF24 TCF4 TCHH TCTA TDRP TENT5D TEP1 TESK2 TESMIN TFAP2B TFB1M TFDP2 TFRC TGFB2 TGFBR1 THRB THSD7A
TIGAR TIGD6 TIMP2 TIPE2 TK2 TLK1 TLK2 TLN1 TLX1 TM9SF2 TM9SF3 TMED5 TMEM105 TMEM106B TMEM132E-DT TMEM135 TMEM170B TMEM186 TMEM200B TMEM215 TMEM217 TMEM221 TMEM70 TMF1 TMIGD2
TMTC2 TMX1 TNFRSF10B TNFSF8 TNKS2 TNRC6B TOR1AIP2 TP53I11 TP53INP1 TP63 TPRG1L TRAF6 TRAPPC10 TRAT1 TRIM38 TRIM44 TRIM66 TRPC4AP TRPM8 TRPS1 TSBP1 TSC22D3 TSHZ2 TSPAN11 TSPAN13
TSPAN18 TSPYL1 TSTD2 TUSC2 TWSG1 TXLNA TXLNG TXNDC5 TYMSOS TYW3 UBE2D4 UBE2L3 UBE2QL1 UBN1 UBQLN2 UBR3 UBXN10 UCHL5 UGT3A1 UMPS UNC13A UNC5C UNC93A UNKL UPK2
USF3 USP1 USP10 USP15 USP30 USP45 USP51 UTP11 UTP15 UTP23 UTY VAMP7 VANGL1 VANGL2 VAPA VAPB VCPIP1 VIPR2 VMA21 VNN1 VPS13A VPS13B VPS13C VPS37A VPS41
VSIG10 VSX1 VTI1A WASF2 WDR33 WDR37 WDR48 WDR59 WDR5B WDR76 WDR89 WSCD1 WWP2 XG XK XRN1 XTBD1 XYLB YBX2 YPEL1 YPEL2 YRDC YWHAQ ZBTB11 ZBTB4
ZBTB44 ZBTB8B ZCRB1 ZDHHC21 ZDHHC3 ZDHHC9 ZFHX2 ZFP14 ZFP36 ZFP62 ZFP64 ZFX ZIC2 ZIC3 ZKSCAN1 ZKSCAN5 ZMIZ1 ZMYM2 ZNF117 ZNF136 ZNF142 ZNF185 ZNF197 ZNF219 ZNF232
ZNF248 ZNF25 ZNF264 ZNF280B ZNF280C ZNF280D ZNF287 ZNF318 ZNF320 ZNF322 ZNF33A ZNF33B ZNF365 ZNF37A ZNF428 ZNF442 ZNF445 ZNF470 ZNF473 ZNF507 ZNF510 ZNF516 ZNF530 ZNF555 ZNF566
ZNF572 ZNF584 ZNF608 ZNF609 ZNF621 ZNF624 ZNF652 ZNF664 ZNF670 ZNF681 ZNF684 ZNF696 ZNF704 ZNF714 ZNF716 ZNF732 ZNF74 ZNF780A ZNF780B ZNF791 ZNF805 ZNF81 ZNF813 ZNF829 ZNF850
ZNF875 ZNF879 ZSCAN18 ZSCAN2 ZSCAN30 ZSWIM1

Gene list: hsa-miR-3115
